NFKB1 (nuclear factor kappa B subunit 1)
Homo sapiens, ChEA3 tissue library, endocrine glands

Content: genes co-expressed with the factor in samples of this tissue

Co-expressed genes (300):
GCC1, UTS2B, PITPNA, GGTA1P, C4BPA, CYP4F22, DCC, ADGRG4, CTD-2301A4.1, KCNC2, RP11-560G2.2, SRRD, RP11-280O24.3, TBPL2, TMPRSS3, MTX1, ZDHHC12, CHRM2, RP11-254B13.4, B9D1, TACR2, DHX29, CHL1, RP11-69M1.3, GADD45G,
ZNF584, RP11-606M12.1, NUCLEOLINP1, FAM174C, USP38, CXorf38, TFIP11, RP11-745A24.2, RP11-522B15.6, HNRNPA1P40, SCML4, MRPL24, CD2BP2, KLRG1, RALBP1, VMAC, DUXAP7, RP11-209A2.1, TLR6, LYSET, CACNA1G, ZNF780A, WASL, ZNF18, CTC-512J14.7,
SLC38A9, OAS1, AMPD3, ZNF90P1, RIMKLA, ALDH8A1, WDR89, ZNF425, PPP1R14A, TBC1D27P, SAMD15, GPR12, SYT9, DHRS7B, CD180, DCAKD, ZNF492, NDUFA8, CACNA1F, ENTREP3, MSANTD1, TUBBP1, SYT17, GRIA3, GFRAL,
SCHIP1, WASH2P, MTCO1P14, STAT1, STAG1, MYB, GOLGA6L22, KLF4, DNASE1L3, HDAC4, SLC61A1, MRPS9, CA14, HFE, YTHDC2, MRE11, GADL1, P4HA3, GMEB1, RP11-382D8.5, TP53I13, ICA1L, NUAK2, MRPL14, RP11-404O13.4,
CTD-2184D3.1, ATP1B4, CORO7, ZNF215, PIGW, BGN, MYT1L, CCDC157, PHKG2, GOLGA1, TMEM115, ACSS2, DECR2, TRPM8, TRIM34, RNASEH2C, ARSB, RP11-475C16.1, FAM204A, SEC14L3, EVI5L, ZNF404, CHEK2, SSX2IP, HSD3B7,
COL21A1, MYOZ3, ELOCP33, NPAS3, CCDC167, ZNF660, TNIP3, ZNF321P, AURKAIP1, TMEM67, ESRP1, NALF1, SLC23A3, ARMH4, CHERP, CCDC85C, MICOS13, GID4, ACTG1P17, NGEF, COMMD3, PAG1, HSD17B2, CACNB4, RPL29P19,
SARDH, RP11-386I23.1, HDHD5, SRD5A1, EIF4E2, RP11-503N18.5, CCDC117, SYTL4, RIOK1, SPIDR, FLAD1, DAMA-236L13.20, HYLS1, DPY19L2P2, CTNNBL1, IL1RAP, NEK9, TNFRSF17, SYDE2, RP11-425L10.1, ZNF707, GPRIN3, RP11-465B22.3, RP11-134G8.6, CTD-2545G14.7,
NDUFAF3, SPICE1, B3GNT4, CTD-2062F14.2, RRM2, RIC3, CNPY4, RP11-124D2.7, TEDDM1, COMMD3-BMI1, EXO5, RP11-353H3.1, TMEM156, BCAR3, IAPP, PSMA1, EPHA10, RASL10B, SLC30A10, RRS1, STAC2, NDN, TLN1, RPSAP75, RP11-848P1.9,
EHHADH, FZD3, CLSTN1, ZFP92, SMC5, RTL8C, MTREX, DADB-127H9.10, AP5B1, TUBA1A, PIK3CD, ZNF385C, SMG6, GBGT1, ETV3, LYRM7, TJAP1, CARNMT1, PTPN3, TCOF1, OSTC, RP1-283E3.4, WDR54, NVL, RP3-370M22.8,
TBC1D10B, IL11, GLYR1, ZBED5, PHF20, SSR2, PLEKHG2, ANKRD62, HNRNPF, GSR, POLN, ASB18, DDX11, UFD1, DYNLT3, ZNF684, KIAA2012, DNAJC24, ATP7A, RFX2, FAM216A, MIS12, OSBPL6, SPAAR, FAM220A,
PPP2R1B, FAM180A, GPRASP3, TMEM8B, PARP6, DNM1, RDH16, EFCAB12, ZNF573, C4BPB, AC073065.3, FDPSP8, NOTCH4, CLDN12, RAB11A, NOM1, AIFM1, DGUOK, CFAP91, RPSAP15, NKAPD1, SLC2A6, LRRC14, HAUS8, FAM20B,
RPS6KB1, AC006386.1, AC012005.1, RPL23AP82, PRR19, ZNF169, SLC38A12, CDH2, RP11-10O17.1, NSUN6, DENND3, AIG1, NUDT6, POGLUT1, C19orf12, REEP3, SUDS3, FABP2, RP11-402K9.1, THUMPD1, RNF125, CHCHD3, PACRGL, POLM, MAT2B
